protein destabilization
Macaca mulatta, Gene Ontology annotations

Any process that decreases the stability of a protein, making it more vulnerable to degradative processes or aggregation.

Identifier: GO:0031648
Synonyms: negative regulation of protein stability; protein destabilisation
Parent terms: is a regulation of protein stability
Aspect: biological process
Evidence codes: IEA electronic annotation; ISS sequence or structural similarity

Genes annotated directly (1):
- CTSH (cathepsin H): involved in, IEA; ISS

Genes annotated directly: involved in, IEA (33):
CAPN3, CCDC88C, CDC73, CUL3, D2HGDH, DAZAP2, DERL1, F7DWN8, FBXL3, GGA3, GSN, HDAC6, HTT, KDM8, KLF1, MDM2, MUL1, MYLIP, NR1D1, PEX2, PRKN, PRNP, PYHIN1, RAD23A, RNF139,
SENP2, SIRT1, SIRT6, SNCA, SOX17, SRC, TRIM21, UTP25
